# DES

Organism: Homo sapiens
Source: miEAA, NPInter mature

microRNAs (53):
- hsa-miR-4279
- hsa-miR-744-3p
- hsa-miR-548h-5p
- hsa-miR-1914-3p
- hsa-miR-4270
- hsa-miR-532-3p
- hsa-miR-1229-3p
- hsa-miR-766-3p
- hsa-miR-544b
- hsa-miR-1207-3p
- hsa-miR-762
- hsa-miR-1976
- hsa-miR-548w
- hsa-miR-340-3p
- hsa-miR-615-3p
- hsa-miR-335-3p
- hsa-miR-4283
- hsa-miR-559
- hsa-miR-3065-3p
- hsa-miR-1224-3p
- hsa-miR-4284
- hsa-miR-1260a
- hsa-miR-138-2-3p
- hsa-miR-548a-5p
- hsa-miR-18a-3p
- hsa-miR-548b-3p
- hsa-miR-1972
- hsa-miR-17-3p
- hsa-miR-542-3p
- hsa-miR-33b-3p
- hsa-miR-149-3p
- hsa-miR-2110
- hsa-miR-642a-5p
- hsa-miR-550a-5p
- hsa-miR-548i
- hsa-miR-338-3p
- hsa-miR-3153
- hsa-miR-548c-3p
- hsa-miR-3144-3p
- hsa-miR-185-3p
- hsa-miR-519e-3p
- hsa-miR-548d-3p
- hsa-miR-3185
- hsa-miR-515-3p
- hsa-miR-197-3p
- hsa-miR-423-3p
- hsa-miR-1260b
- hsa-miR-548j-5p
- hsa-miR-485-3p
- hsa-miR-4292
- hsa-miR-1291
- hsa-miR-3183
- hsa-miR-4263
